# mRNA expression variant WBPhenotype:0000114

Organism: Caenorhabditis elegans
Source: WormEnrichr library RNAi Phenotypes WormBase 2018
Set type: genes associated with a phenotype

Genes (10):
atfs-1, cdc-42, clk-1, cox-5B, daf-16, max-2, nhr-67, pop-1, skn-1, tlf-1
